Organism: Homo sapiens
Source: ChEA3 tissue library, liver
Content: genes co-expressed with the factor in samples of this tissue

Co-expressed genes (300):
TEAD3, MXD4, LEMD2, CUL7, SH3BP5L, CHST14, TAOK2, PRX, DYRK1B, ATF6B, RGL2, KLHL22, PACS2, BTBD2, ATXN7L3, C11orf68, CUEDC1, ZNF362, ZBTB47, CTB-50L17.10, ZNF768, PPP1R37, SH3GLB2, DGCR2, CCDC71,
SLC12A9, WIZ, LZTR1, FRS3, TOM1L2, PRAG1, MARVELD1, TBKBP1, NISCH, IFT140, ASAP3, MEGF8, TNPO2, ZNF865, EXOC7, PI4KB, SLC39A13, ZNF282, NYNRIN, PBX2, NTF4, AHDC1, TENT5B, BMP1, ZBTB12,
CARM1, RING1, RXRB, CAPNS1, MBD3, HDAC5, SNX33, WNT5A, CNPY4, ZNF358, RETREG2, PTK7, PTOV1, WWC3, CCDC80, CERCAM, TBC1D10B, DCTN1, SEMA3C, ZBTB4, OBSL1, DVL1, SEPTIN8, PLCD1, ACAP3,
CC2D1B, CNOT12, MXRA8, C8orf58, JPH2, FBF1, ZNF783, SIX5, EVA1B, DGKQ, LSM14B, GNA11, LZTS2, CAPS, LAMB2, CHPF2, ZNF213, BAG6, ZNF517, AP2A2, CTBP1, PIP5K1C, COL5A1, STXBP6, SRC,
NFKBIL1, FBRS, ENTREP3, EVI5L, CTIF, COL1A2, FBXW4, SCAF1, RBM15B, PPP1R12C, SLC12A4, FBN1, TIGD5, RIC8A, LRRC41, MAGEE1, CACTIN, SEMA4C, QARS, MOXD1, RNF40, CD248, B4GALT2, TBCD, AGAP3,
ZNF579, DVL2, THBS3, ZNF777, IRX2-DT, ZFTRAF1, KANK4, MAN1B1, FAM234A, TSSK6, XAB2, RPL29P19, SLC27A6, HCFC1R1, OR2T10, SPEG, IRX2, CGB7, FAAP100, PNPLA6, TMTC2, CPXM2, CD276, RP11-339B21.8, SLC39A7,
DNAJB2, FKRP, DSC3, MIB2, CENPB, CITED2, PLOD1, DTX3, B3GNT9, PORCN, B3GALT6, SLITRK6, AGPAT1, PRR15, POFUT2, TMEM259, CTB-60B18.22, TFE3, WDR6, MAP2K7, SNAI2, PYGO2, GAA, TMEM43, AXIN1,
CTDSP1, GRHL2, ZNF784, SLC38A10, ADAMTS6, FZR1, ADD1, MARK4, INO80B, SGSM2, LLGL1, SH2B1, MAP3K10, CDON, STK25, ZNF646, KRT223P, PRPF40B, NAT14, RNF187, TMEM240, MAP2K2, KRABD3, RAB11FIP3, SLC26A11,
OR7C1, GOLGA2, AC004985.12, ZNF512B, BRF1, TESK1, MOGS, SLC2A1, CTF1, SH3GL1, STRN4, GIGYF1, HDLBP, TRIP10, PTPN23, MICALL1, CTB-60B18.23, GOLGA2P7, SMG6, CTDP1, FCHSD1, DAPK3, ITGB5, ANXA8, MAN2B1,
EFS, DCAF15, CFAP184, RABEP2, C22orf23, MINK1, MED25, RP4-800G7.2, AMDHD2, CPSF1, CLCN7, RANBP3, RECK, UNC45A, MED15, ZNF251, EFEMP2, ARHGEF18, OR2T5, FBXO10, MMS19, SNX12, ZDHHC8, RNF31, OVCH2,
IP6K1, KRT17P1, TSC2, OPRL1, MAGED2, NTN5, IPO13, PCBP4, SART1, MAPK3, ZNF335, GNB1, PPP2R3B, EMILIN2, KCNK12, GPX7, U2AF2, CHMP4B, DVL3, P3H3, CCDC97, GRN, FKBP9, CD2BP2, MEN1,
L1TD1, GNL1, UBXN6, CASQ1, PIK3R2, CSNK1G2, APH1A, VPS39, NREP, ABCC10, MFAP2, VPS18, MED24, SCRIB, GNB2, ZNF668, FBXL19, NT5DC2, UNKL, OSR1, VEGFB, SSTR4, MYO9B, PGAP6, TCEAL4

Transcription factor: ZBTB22 (zinc finger and BTB domain containing 22)
